# GSK-J1

Organism: Homo sapiens
Source: Probes & Drugs

Targets (16):
- A085R: cellular pActivity 4.8
- EZH2 (enhancer of zeste 2 polycomb repressive complex 2 subunit): biochemical pActivity 7.22
- KDM2B (lysine demethylase 2B): biochemical pActivity 4.68
- KDM3A (lysine demethylase 3A): biochemical pActivity 4.39
- KDM4A (lysine demethylase 4A): biochemical pActivity 4.35
- KDM4B (lysine demethylase 4B): biochemical pActivity 4.14
- KDM4C (lysine demethylase 4C): biochemical pActivity 4.47
- KDM4D (lysine demethylase 4D): biochemical pActivity 4.1
- KDM4E (lysine demethylase 4E): biochemical pActivity 4.7
- KDM5A (lysine demethylase 5A): inhibitor; biochemical pActivity 5.17
- KDM5B (lysine demethylase 5B): inhibitor; biochemical pActivity 6.77
- KDM5C (lysine demethylase 5C): inhibitor; biochemical pActivity 6.26
- KDM5D (lysine demethylase 5D): biochemical pActivity 5.82
- KDM6A (lysine demethylase 6A): inhibitor; biochemical pActivity 7.28
- KDM6B (lysine demethylase 6B): inhibitor; biochemical pActivity 7.38; cellular pActivity 5.3
- PHF8 (PHD finger protein 8): biochemical pActivity 4.55
